Gene set: Amblyopia
Species: Homo sapiens
Database: Harmonizome dataset DisGeNET Gene-Phenotype Associations
Link: https://www.disgenet.org/browser/0/1/0/C0002418
Set type: phenotype
Association: gene-phenotype associations curated from genetic association studies
Measurement: genetic association by data aggregation from genome-wide association and other genetic association studies

Genes (83):
- BCHE (butyrylcholinesterase)
- GPR143 (G protein-coupled receptor 143)
- COL9A1 (collagen type IX alpha 1 chain)
- CBS (cystathionine beta-synthase)
- AP4S1 (adaptor related protein complex 4 subunit sigma 1)
- PHIP (PHIP subunit of CUL4-Ring ligase complex)
- TRIO (trio Rho guanine nucleotide exchange factor)
- ACVRL1 (activin A receptor like type 1)
- PPARGC1A (PPARG coactivator 1 alpha)
- AP4E1 (adaptor related protein complex 4 subunit epsilon 1)
- MTFMT (mitochondrial methionyl-tRNA formyltransferase)
- SMAD4 (SMAD family member 4)
- OGT (O-linked N-acetylglucosamine (GlcNAc) transferase)
- ENG (endoglin)
- KMT2A (lysine methyltransferase 2A)
- CRYGC (crystallin gamma C)
- LIM2 (lens intrinsic membrane protein 2)
- PLXNA2 (plexin A2)
- NPHP4 (nephrocystin 4)
- COL11A1 (collagen type XI alpha 1 chain)
- COX7B (cytochrome c oxidase subunit 7B)
- C1QBP (complement C1q binding protein)
- LOXL3 (lysyl oxidase like 3)
- PTPN11 (protein tyrosine phosphatase non-receptor type 11)
- B3GAT3 (beta-1,3-glucuronyltransferase 3)
- COL9A3 (collagen type IX alpha 3 chain)
- FGFR2 (fibroblast growth factor receptor 2)
- CHN1 (chimerin 1)
- GNAS (GNAS complex locus)
- PAX6 (paired box 6)
- MAFB (MAF bZIP transcription factor B)
- GMPPB (GDP-mannose pyrophosphorylase B)
- OCRL (OCRL inositol polyphosphate-5-phosphatase)
- CRYBB1 (crystallin beta B1)
- HCCS (holocytochrome c synthase)
- TWIST1 (twist family bHLH transcription factor 1)
- COL9A2 (collagen type IX alpha 2 chain)
- CRYAA (crystallin alpha A)
- ERF (ETS2 repressor factor)
- CACNA1A (calcium voltage-gated channel subunit alpha1 A)
- CHST3 (carbohydrate sulfotransferase 3)
- KIF11 (kinesin family member 11)
- PUF60 (poly(U) binding splicing factor 60)
- RBM19 (RNA binding motif protein 19)
- NDUFB11 (NADH:ubiquinone oxidoreductase subunit B11)
- LYST (lysosomal trafficking regulator)
- TSEN54 (tRNA splicing endonuclease subunit 54)
- P4HTM (prolyl 4-hydroxylase, transmembrane)
- LAMA1 (laminin subunit alpha 1)
- SMCHD1 (structural maintenance of chromosomes flexible hinge domain containing 1)
- TUBB3 (tubulin beta 3 class III)
- ADNP (activity dependent neuroprotector homeobox)
- PHOX2A (paired like homeobox 2A)
- TFAP2A (transcription factor AP-2 alpha)
- IRAK1BP1 (interleukin 1 receptor associated kinase 1 binding protein 1)
- SMARCB1 (SWI/SNF related BAF chromatin remodeling complex subunit B1)
- YME1L1 (YME1 like 1 ATPase)
- WDR26 (WD repeat domain 26)
- AP4M1 (adaptor related protein complex 4 subunit mu 1)
- FGFR3 (fibroblast growth factor receptor 3)
- WARS2 (tryptophanyl tRNA synthetase 2, mitochondrial)
- ADAMTSL4 (ADAMTS like 4)
- TBX1 (T-box transcription factor 1)
- PIGN (phosphatidylinositol glycan anchor biosynthesis class N)
- UBA5 (ubiquitin like modifier activating enzyme 5)
- COL25A1 (collagen type XXV alpha 1 chain)
- ARHGEF2 (Rho/Rac guanine nucleotide exchange factor 2)
- CACNA1E (calcium voltage-gated channel subunit alpha1 E)
- IRF1 (interferon regulatory factor 1)
- DPP6 (dipeptidyl peptidase like 6)
- EPRS1 (glutamyl-prolyl-tRNA synthetase 1)
- GDF2 (growth differentiation factor 2)
- XYLT2 (xylosyltransferase 2)
- GALC (galactosylceramidase)
- PITX2 (paired like homeodomain 2)
- TRIM8 (tripartite motif containing 8)
- FBN1 (fibrillin 1)
- H1-4 (H1.4 linker histone, cluster member)
- VIP (vasoactive intestinal peptide)
- AP4B1 (adaptor related protein complex 4 subunit beta 1)
- MBD5 (methyl-CpG binding domain protein 5)
- COL4A1 (collagen type IV alpha 1 chain)
- CACNA1F (calcium voltage-gated channel subunit alpha1 F)
